ZNF835 (zinc finger protein 835)
Homo sapiens, ChEA3, ARCHS4 co-expression library

Content: the 300 genes whose expression follows the factor's most closely across public RNA-seq samples

Co-expressed genes (300):
TCF23 ZBTB8A ZBTB8B CA5A FAM221A ZNF713 MOGAT3 ZNF793 NPFFR1 TSLIG3C TRIM73 OR7D2 HCAR1 PKD1L2 AP4S1 ZNF891 TMEM266 ZNF556 MORN3 KIR3DX1 TLCD2 ZNF774 NUGGC PDZD7 STPG1
PCDHGA6 GTF2IRD2 ZNF665 KCTD19 ZNF674 PCDHB1 ZNF716 CATSPERG U2AF2 ADGRD2 CCNB3P1 ATP1A4 P2RX5-TAX1BP3 PCBD2 OLA1P3 MRPS17P1 KIF6 IZUMO2 MCF2L2 PDCD6IPP2 C5AR2 KCNG4 GANAB BCAS4 ZNF99
MPV17L NMNAT1 CFAP92 PPP5D1P ASPA RBM22P2 PSPN TMEM105 MRLN PLA2G4C ZNF554 BLTP2 RPL12P7 F2RL3 LRRC74B RHBG ZNF785 ATXN7L3 RILPL1 ACBD7 CABP4 CYP27C1 FOXL2NB THAP6 ISY1-RAB43
NOP9 NMTRS-TGA3-1 IGHD1-1 IGHD1-14 IGHD1-20 IGHD1-26 IGHD1-7 IGHD1OR15-1A IGHD1OR15-1B IGHD2-21 IGHD4-11 IGHD4-17 IGHD4-23 IGHD4-4 IGHD4OR15-4A IGHD4OR15-4B IGHD5-12 IGHD5-18 IGHD5-24 IGHD5-5 IGHD5OR15-5A IGHD5OR15-5B IGHD6-13 IGHD6-19 IGHD6-25
IGHD6-6 IGHD7-27 IGHVIII-22-2 TRBD1 TRDD1 TRDD2 TRDD3 TRIM60P10Y ELOCP4 ZNF850 IGHD3OR15-3A IGHD3OR15-3B TSPY21P LRRC57 KRTAP5-14P ELOCP13 OPRD1 PDE4C SZRD1 UPF1 HDGF FBXO48 YWHAEP2 AMD1P4 MTND3P3
APH1A SLC26A8 PGBD4 TSPY16P KCNJ14 ACTG1P9 IGHD2OR15-2A IGHD2OR15-2B TFAP4 RNFT2 PTGES3L SLC25A45 DMAC2L UQCRHL WFDC1 NACC1 EIF4G1 USHBP1 TMEM213 TCEANC2 ZNF843 PCDHA9 MTND4P30 RPS6KA5 GLB1L3
ZNF383 ZNF829 MAS1 MOGS ZBTB3 ELOCP9 CCDC122 GPR82 LHFPL5 CNR2 PLEKHD1 CDY8P ZNF382 PCDHGA8 ZNF8 GALR1 SPATA6L LRRC59 LRRC36 STMND1 MTFMT RAB35 DZANK1 KDM5C CEACAM22P
GTF2IP7 OLA1P2 SH2D3A PRRC2A NFE2L1 PCDHA4 PRPF19 GEMIN6 CATIP ETFBKMT MTND3P20 ASB18 ZNF70 TRIM72 SEC61A1 RAD23B SLC52A1 ZNF385C SPIRE2 HDLBP ZNF568 WDR1 ZNF969P TOGARAM2 DAND5
SMG5 PRR19 BNIP3P28 USP5 INPPL1 IDO2 PTGR2 HINFP XPNPEP3 GABPB2 SLC36A2 FAM227A SLC35E3 TERB1 FAM153CP DMC1 ZNF320 GSTO2 TAOK2 HYKK ZDHHC15 TRAF7 EFCAB12 TSPAN10 OTUD6A
ZNF506 LRRD1 KRT42P ZNF431 BAG6 PBX2 SLC14A2 ZBTB25 PAAF1 NCMAP FER1L5 TMEM192 HTN1 EEF2 PRXL2C HNRNPL SPRYD4 RPS6P20 HRH4 NOS1 HERC2P5 LINC02210 POLN HERC2P8 SLC25A16
ZNF26 DDX50P1 AKT1 CFAP221 MINK1 CNKSR3 IGKV2D-36 SLC9A4 ZDHHC24 ELOCP33 ABHD1 DAPK2 TMEM236 ACOXL FAM168B ZNF490 RPLP0P2 ZNF19 HYPK SGK3 ZNF726 PDE11A MARCKSL1P2 CRPPA CA6
SCLY HNRNPUL1 CATSPERB WTIP DRC8 MAP3K15 P4HB MYH9 ARF3 ELOCP10 ELOCP34 CYP4F8 SLC30A2 OPA3 LASP1 ZNF626 CA5B SUZ12P1 TRIM28 PRKCSH LYRM7 RDH13 RGPD5 GSDMA IHO1
